Disease: neurohypophyseal diabetes insipidus
Species: Rattus norvegicus
Database: Alliance of Genome Resources disease annotations
Description: A central diabetes insipidus that is characterized by polyuria and polydipsia due to a deficiency in vasopressin synthesis and that has material basis in heterozygous mutation in the arginine vasopressin gene (AVP) on chromosome 20p13.
Identifier: DOID:12388
Synonyms: CDI; diabetes insipidus cranial type; Diabetes Insipidus, Neurohypophyseal Type; Diabetes Insipidus Primary Central; Diabetes Insipidus Secondary To Vasopressin Deficiency; Neurogenic Diabetes Insipidus
Parent terms: is a autosomal dominant disease; is a central diabetes insipidus; is a pancreas disease
Evidence codes: IEA electronic annotation; IEP expression pattern

Associated genes (1):
- Avp (arginine vasopressin): marker, IEP PMID:18578860 | implicated via orthology, IEA based on AVP (Hsa), Avp (Mmu)
